Ciliary Dyskinesia, Primary, 1, With Or Without Situs Inversus
Homo sapiens, DisGeNET, all sources

UMLS: C4551906
Class: Disease or Syndrome

Score 0.3 or more (35):
DNAI1, DRC1, DNAAF3, DNAAF4, SPAG1, CCNO, DNAAF11, DNAH1, ZMYND10, HYDIN, CCDC40, ODAD2, CFAP298, RSPH3, DRC2, RSPH1, ODAD1, ODAD3, MCIDAS, DNAAF19, DNAH9, FOXJ1, DRC4, RPGR, OFD1,
STK36, DNAAF5, SPEF2, ODAD4, CFAP300, LRRC56, DNAAF6, CFAP221, GAS2L2, DNAJB13

Score 0.1 to 0.3 (8):
DNAH5, DNAH8, DNAI2, DNAL1, DNAAF1, RSPH9, RSPH4A, FAM187A
